Disease: persistent fetal circulation syndrome
Species: Rattus norvegicus
Database: Alliance of Genome Resources disease annotations
Description: A syndrome of persistent PULMONARY HYPERTENSION in the newborn infant (INFANT, NEWBORN) without demonstrable HEART DISEASES. This neonatal condition can be caused by severe pulmonary vasoconstriction (reactive type), hypertrophy of pulmonary arterial muscle (hypertrophic type), or abnormally developed pulmonary arterioles (hypoplastic type). The newborn patient exhibits CYANOSIS and ACIDOSIS due to the persistence of fetal circulatory pattern of right-to-left shunting of blood through a patent ductus arteriosus (DUCTUS ARTERIOSUS, PATENT) and at times a patent foramen ovale (FORAMEN OVALE, PATENT).
Identifier: DOID:13042
Synonyms: ACD MPV; ACDMPV; alveolar capillary dysplasia; alveolar capillary dysplasia with misalignment of pulmonary veins; Alveolar Capillary Dysplasia With Misalignment Of Pulmonary Veins And Other Congenital Anomalies; ALVEOLAR CAPILLARY DYSPLASIA WITH PULMONARY VENOUS MISALIGNMENT
Parent terms: is a syndrome; is a pulmonary hypertension; is a Infant, Newborn, Diseases
Evidence codes: IEA electronic annotation

Associated genes (5):
- Cps1 (carbamoyl-phosphate synthase 1): implicated via orthology, IEA based on CPS1 (Hsa)
- Foxf1 (forkhead box F1): implicated via orthology, IEA based on FOXF1 (Hsa), Foxf1 (Mmu)
- Itgam (integrin subunit alpha M): implicated via orthology, IEA based on ITGAM (Hsa)
- Nos3 (nitric oxide synthase 3): implicated via orthology, IEA based on Nos3 (Mmu)
- Pten (phosphatase and tensin homolog): implicated via orthology, IEA based on Pten (Mmu)
